Relations of Saccharomyces cerevisiae SAP30 in curated interaction databases, through Pathway Commons

SAP30 interacts with CCR4 (BioGRID) [PMID 29158339]; COQ6 (IntAct) [PMID 16554755]; EAF1 (IntAct) [PMID 16429126]; ESS1 (IntAct/BioGRID) [PMID 10899127]; NAB2 (BioGRID) [PMID 19840948]; ORC1 (BioGRID) [PMID 20595233]; RPL35A (IntAct) [PMID 16429126]; SLF1 (BioGRID) [PMID 22271760]; SSA1 (IntAct) [PMID 19536198]; SSA2 (IntAct) [PMID 16429126, 19536198]; TAF4 (BioGRID) [PMID 12052880]; TOP1 (IntAct) [PMID 16429126]; TRA1 (IntAct) [PMID 16429126].